Organism: Danio rerio
Source: Alliance of Genome Resources curated wild-type expression
Aspect: zebrafish anatomy

Genes expressed here (7):
- mir133b (microRNA 133b): (Adult, RNA in situ) PMID:21447094
- pcdh19 (protocadherin 19): (Adult, RNA in situ) PMID:25612302
- adra2a (adrenoceptor alpha 2A): (Adult, immunohistochemistry) PMID:18300261
- mir34a (microRNA 34a): (Adult, RNA in situ) PMID:17711588
- gap43 (growth associated protein 43): (Adult, RNA in situ) PMID:16098761
- l1camb (L1 cell adhesion molecule, paralog b): (Adult, RNA in situ) PMID:16098761
- slc2a3a (solute carrier family 2 member 3a): (Adult, RNA in situ) PMID:31507372

Structure: magnocellular octaval nucleus
Identifier: ZFA:0000540
Synonyms: magnocellular octaval nuclei
Parent terms: is a octaval nerve sensory nucleus
